Organism: Homo sapiens
Source: RegNetwork

Targets (2):
- LRSAM1 (leucine rich repeat and sterile alpha motif containing 1)
- PRSS23 (serine protease 23)

Regulator: PHF23 (PHD finger protein 23)
